# immunodeficiency 22

Organism: Caenorhabditis elegans
Source: Alliance of Genome Resources disease annotations
Evidence codes: IEA electronic annotation

A severe combined immunodeficiency characterized by severe combined immunodeficiency, selective CD4 lymphopenia, and lack of CD28 expression on CD8+ T cells that has material basis in homozygous or compound heterozygous mutation in the LCK gene on chromosome 1p35.2.

Associated genes (1):
- src-1 (Tyrosine protein-kinase src-1): implicated via orthology, IEA based on LCK (Hsa)

Identifier: DOID:0111937
Synonyms: IMD22; SCID due to LCK deficiency; SCID due to lymphocyte-specific protein tyrosine kinase deficiency; severe combined immunodeficiency due to LCK deficiency; severe combined immunodeficiency due to lymphocyte-specific protein tyrosine kinase deficiency
Parent terms: is a autosomal recessive disease; is a severe combined immunodeficiency
